# negative regulation of spontaneous neurotransmitter secretion

Organism: Canis lupus familiaris
Source: Gene Ontology annotations
Aspect: biological process
Evidence codes: IEA electronic annotation

Any process that stops, prevents or reduces the frequency, rate or extent of spontaneous neurotransmitter secretion.

Genes annotated directly (1):
- PRKN (parkin RBR E3 ubiquitin protein ligase): involved in, IEA

Identifier: GO:1904049
Synonyms: down regulation of spontaneous neurotransmitter secretion; down regulation of stimulus-independent neurotransmitter secretion; down-regulation of spontaneous neurotransmitter secretion; down-regulation of stimulus-independent neurotransmitter secretion; downregulation of spontaneous neurotransmitter secretion; downregulation of stimulus-independent neurotransmitter secretion
Parent terms: is a negative regulation of neurotransmitter secretion; is a regulation of spontaneous neurotransmitter secretion
Regulates: negatively regulates spontaneous neurotransmitter secretion
